Organism: Escherichia coli K-12
Source: Gene Ontology annotations
Aspect: molecular function
Evidence codes: EXP inferred from experiment; IBA biological aspect of ancestor; IDA direct assay

Genes annotated directly (4):
- ykgF: enables, EXP PMID:19196979; IBA
- ykgG (DUF162 domain-containing lactate utilization protein YkgG): enables, EXP PMID:19196979; IBA
- lldD: enables, IDA PMID:18473; IBA
- ykgE (putative lactate utilization oxidoreductase YkgE): enables, EXP PMID:19196979

GO term: L-lactate dehydrogenase (NAD+) activity
Catalysis of the reaction: (S)-lactate + NAD+ = pyruvate + NADH + H+.
Identifier: GO:0004459
Parent terms: is a L-2-hydroxycarboxylate dehydrogenase (NAD+) activity; is a L-lactate dehydrogenase activity
